Organism: Homo sapiens
Source: Gene Ontology annotations
Aspect: biological process
Evidence codes: IBA biological aspect of ancestor; IDA direct assay; IMP mutant phenotype; NAS non-traceable author statement

Genes annotated directly (15):
- MOB3B (MOB kinase activator 3B): involved in, IMP PMID:28792927
- MOB4 (MOB family member 4, phocein): involved in, NAS PMID:33633399
- NEK8 (NIMA related kinase 8): involved in, IDA PMID:23418306; IBA
- NF2 (NF2, moesin-ezrin-radixin like (MERLIN) tumor suppressor): involved in, IMP PMID:20159598; IBA
- NUAK2 (NUAK family kinase 2): involved in, IMP PMID:32845958
- PPP2CA (protein phosphatase 2 catalytic subunit alpha): involved in, NAS PMID:33633399
- PPP2R1A (protein phosphatase 2 scaffold subunit Aalpha): involved in, NAS PMID:33633399
- STRIP1 (striatin interacting protein 1): involved in, NAS PMID:33633399
- STRIP2 (striatin interacting protein 2): involved in, NAS PMID:33633399
- STRN (striatin): involved in, NAS PMID:33633399
- STRN3 (striatin 3): involved in, NAS PMID:33633399
- STRN4 (striatin 4): involved in, NAS PMID:33633399
- WWC1 (WW and C2 domain containing 1): involved in, IMP PMID:20159598; IBA
- WWC2 (WW and C2 domain containing 2): involved in, IBA
- WWC3 (WWC family member 3): involved in, IBA

Complexes and other annotated entities (6):
- STRIPAK complex, STRIP1-STRN variant: involved in, NAS PMID:33633399
- STRIPAK complex, STRIP1-STRN3 variant: involved in, NAS PMID:33633399
- STRIPAK complex, STRIP1-STRN4 variant: involved in, NAS PMID:33633399
- STRIPAK complex, STRIP2-STRN variant: involved in, NAS PMID:33633399
- STRIPAK complex, STRIP2-STRN3 variant: involved in, NAS PMID:33633399
- STRIPAK complex, STRIP2-STRN4 variant: involved in, NAS PMID:33633399

Further genes annotated to more specific terms (33):
SLMAP FRMD1 SHANK2 PRP4K VGLL4 TIAL1 SCHIP1 MARK3 CORO7 PTPN21 AJUBA LIMD1 MAPK14 CIT WTIP YAP1 DLG5 SIRT1 AARS1 VCP IQCJ-SCHIP1 FRMD6 SIKE1 SOX11 STK3
STK4 MAP2K3 MAP4K4 SRC YWHAE ARRDC3 SFN PTPN14

GO term: regulation of hippo signaling
Any process that modulates the frequency, rate or extent of hippo signaling.
Identifier: GO:0035330
Synonyms: regulation of hippo signaling pathway
Parent terms: is a regulation of intracellular signal transduction
Regulates: regulates hippo signaling
Child terms with annotated genes: negative regulation of hippo signaling (26); positive regulation of hippo signaling (18)
